Phenotype: Platelet antibody positive
Species: Homo sapiens
Database: Human Phenotype Ontology gene annotations
Description: The presence in the serum of autoantibodies directed against thrombocytes.
Identifier: HP:0003454
Synonyms: Platelet antibody
Parent terms: is a Autoimmune antibody positivity

Genes with this phenotype in their diseases (3):
- CASP10 (caspase 10): autoimmune lymphoproliferative syndrome type 2A (OMIM:603909)
- FAS (Fas cell surface death receptor): autoimmune lymphoproliferative syndrome type 1 (OMIM:601859)
- FASLG (Fas ligand): autoimmune lymphoproliferative syndrome type 1 (OMIM:601859)
